# KNS81-central nervous system

Organism: Homo sapiens
Source: Enrichr library Achilles fitness
Set type: genes whose shRNA knockdown changes the fitness of a cancer cell line more than in other lines
Resource: http://www.broadinstitute.org/achilles

Fitness increased (221):
ACBD3, ADAM23, ADGRE3, ADI1, ADORA1, AGAP2, AIF1L, ANKEF1, ARCN1, ARHGEF4, ATF7, BACH1, BCLAF1, C1RL, CABP1, CACNA1F, CACNA2D4, CAD, CAMKV, CAND1, CCL21, CD151, CDC40, CDK9, CHAF1A,
CHN2, CLDN18, CLDN8, CLK1, CNGA3, CNOT7, COPS2, COPS5, COX4I1, CPA4, CPA6, DDX19B, DDX6, DGKQ, DHX30, ECI2, EEF1A1, EFHC1, EIF2B1, EIF3I, ELAC2, ENPP5, EP300, EPCAM, ERCC1,
ERCC2, ESM1, FBN2, FZD9, GAB1, GBX2, GCH1, GJA4, GNA14, GPR174, GPR35, GPS1, GTF3C4, GUSBP1, GUSBP4, HCN3, HDAC8, HELLS, HES4, HIBADH, HNF4G, HNRNPH2, HNRNPR, HRK, HSPA4,
IDH3G, IKZF4, IL3RA, KCNJ4, KRT19, KRTAP5-2, LMBR1, LMO4, LOC731605, LRFN1, LSM3, MAP2K3, MARK3, MED1, MED12, MPG, MS4A2, MS4A8, MTHFD1, MYBL1, MYCBP2, MYO18A, NAPA, NAPG, NAT10,
NCAN, NEDD4, NIFK, NLRP3, NR2F6, NUP93, OGDH, OLIG3, OR1B1, PARP10, PARP12, PARP14, PCDHA11, PCDHA2, PCDHA4, PCDHGC3, PDE9A, PEBP4, PHACTR3, PHLPP1, PKD2L2, PKM, PLPPR2, PMM1, POLA1,
POLE, POLL, POLR2C, POLR2E, POP5, POU5F1, POU5F1B, PPARGC1B, PPFIBP1, PPP2R2D, PPP4R1, PPRC1, PRKAB2, PRPF38B, PSMA7, PSMB3, PSMC3, PSMC4, PSMD11, PSMD13, PSMD14, PSMD7, PTGR2, PTPRN2, PXK,
RAB31, RAB43, RABEP1, RALBP1, RANBP2, RBBP4, RBM10, RECQL4, RFC4, RGL4, RNASEH2A, RNF34, RPA3, RPL36A-HNRNPH2, RPP38, RTRAF, RYK, SAP30L, SCNN1G, SEC23B, SEC24B, SEPTIN3, SERPINA4, SET, SFPQ,
SIRT4, SLC2A3, SLC5A3, SMPDL3A, SNRPC, SRP19, SRRT, ST8SIA6, SYT13, TAF13, TAF2, TAF8, TAOK1, TCL1A, TENT4A, THBS1, TIRAP, TMEM9, TNK2, TPST2, TRIM34, TRIM48, TRIM49D2, TRIM53AP, TRIM6-TRIM34,
TSPOAP1, TTK, TXNDC15, TXNDC8, U2AF1, UGT2A1, UGT2B28, USP40, USP9X, WNK1, WNT2B, ZBTB22, ZC3HAV1, ZFR, ZKSCAN4, ZNF345, ZNF362, ZNF460, ZNF529, ZNF773, ZNF805

Fitness decreased (110):
ABCA5, ACSM1, AGAP6, ALDH7A1, ALS2CL, ANAPC2, ATCAY, ATR, ATRX, ATXN7, AVIL, B3GNT2, BATF2, BAZ2B, CALML5, CBX7, CCND3, CDC25B, CDH13, CDH5, CDK6, CES1, CHRM4, CNBP, CNGA1,
CNTRL, COL13A1, COMT, DDX50, DPF2, EHBP1, ENAM, ERI1, FOXP2, GJA1, GNPTAB, GNS, HACL1, HESX1, HIBCH, HK3, HLA-DQB2, HNRNPA2B1, HSD17B2, HSDL1, HTR4, IGFBP6, IL21, ITGAV, ITGB3BP,
KCNH3, KRT75, LILRB1, LOC100506859, MDM4, NANP, NCBP3, NDUFB7, NID1, NQO1, NUP54, OR1N2, OR3A2, PDCD1, PDIK1L, PLAAT1, POLDIP3, POU3F4, POU4F3, PRKAR1A, PTPN11, RAB36, RABIF, RASA2, RAX2,
RBP2, RFX1, RPS6KC1, SERPINB12, SGPL1, SLC16A1, SLC25A13, SLC25A4, SLC37A1, SLC39A12, SLC71A2, SMPD1, SNTB1, SPR, SRSF4, ST3GAL5, STK35, STX6, SYT4, TIMP3, TMED10, TMED2, TMEM14A, TRUB2, TWF1,
TWNK, UBL3, UIMC1, USO1, UTRN, YES1, ZNF35, ZNF358, ZNF521, ZNF91
